Organism: Homo sapiens
Source: Alliance of Genome Resources disease annotations
Evidence codes: IEA electronic annotation

Associated genes (1):
- ANKH (ANKH inorganic pyrophosphate transport regulator): implicated via orthology, IEA based on Ank (Mmu)

Further genes annotated to more specific terms (1):
- GJA1 (gap junction protein alpha 1)

Disease: craniometaphyseal dysplasia
An osteosclerosis that is characterized by hyperostosis and sclerosis of the craniofacial bones associated with abnormal modeling of the metaphyses.
Identifier: DOID:0080033
Parent terms: is a osteosclerosis; is a Craniomandibular Disorders
Child terms with annotated genes: autosomal dominant craniometaphyseal dysplasia (1); autosomal recessive craniometaphyseal dysplasia (1)
